# HOXA7 (homeobox A7)

Organism: Homo sapiens
Source: ChEA3 tissue library, circulatory
Content: genes co-expressed with the factor in samples of this tissue

Co-expressed genes (300):
HOXA10, HOXB7, HOXA9, HOXA4, GATA2, SLC45A3, MDK, C1orf226, MEX3A, PRICKLE4, MARCKSL1, HOXA6, ARAP3, ERG, CCNJL, PRR29, HOXA11, HOXD4, GGA3, DMTN, CMIP, NOS1AP, SELENON, TSPAN14, ARHGEF15,
MAP3K11, PROCR, C1QTNF5, HOXA2, RNF44, SNCA, ESAM, BRD3, MED24, SLC29A1, C20orf96, FGD5, AC009336.19, CASKIN2, ZCCHC3, PBX2, LIMD2, CDH24, EPHB2, IGF2BP1, SEMA6C, SHROOM2, NAA40, FIGNL2, MIF4GD,
XRCC1, HOXB4, PCGF2, NFATC1, MANSC1, SEMA3F, REC8, HOXD8, ABI3, NUP62, TSHZ1, TRAF7, DAB2IP, MBD6, FAM43A, MAML3, HOXA1, SIPA1, SF3A2, GMPR, PPT2, PRXL2A, ADAMTS7P1, FAM78A, ELK3,
HOXB3, PLCG1, VWF, LDLRAD3, NHSL3, MON1B, C1orf115, APP, ZDHHC14, THEM6, HHEX, GNAI2, SMARCA4, NBEAL2, TMEM79, CCM2L, NINL, COL18A1, VAMP5, RANBP10, PLXND1, EFNA4, ARHGAP17, LYL1, GDPD5,
ALDH1A2, PRR14, EML3, ICAM2, ZBED3, JUP, PLAGL2, MVB12B, NRARP, SOX18, DOCK6, RHOJ, SLC25A35, DCAF7, TCN2, REPIN1, AC255361.1, TTYH3, NR2F2, FRAT1, TMEM94, PIK3C2B, HDAC7, SKAP2, TCF3,
FLI1, GIT1, RNASE1, GPR162, CNNM3, CCDC159, ADCY4, SHANK3, MDFI, TAF1C, MAP4K2, HNRNPUL1, DCHS1, MTA1, SLC12A9, TMEM255B, WWC3, PRRG2, CLEC14A, LATS2, CAVIN2, ZNF467, TAMALIN, NOS3, ISL1,
SAMD14, TGFB1, PRKAR1B, INKA1, RFX1, CTBP2, CABLES2, RAPGEF1, RGS12, HOXA5, TRIM47, NUDT14, CPSF1, FCGRT, BEND7, GATA3, ECSCR, GIMAP1, PATZ1, TSPAN18, SMARCC2, CDH5, NECTIN1, HOXB6, PTMS,
TLE3, DYRK1B, AGAP3, TMEM25, RAB15, CLSTN3, APEX2, LHX6, ANKRD13B, RGL2, TMEM88, JAG2, BCAM, CADM4, RASIP1, SOX7, TM7SF2, SLC25A6, PLPP4, ZNF362, SPAAR, UQCRFS1P1, ZNF358, SOX4, TIPE1,
TACSTD2, NXN, CCDC88C, PRICKLE1, FHOD1, PXN, DGKZ, ECE1, BEX4, RAD9A, PLD2, ZNF608, ZMYM3, TGM2, MINK1, NRGN, ZNF512B, C17orf58, SHC2, FAM171A1, TIE1, PNKD, MATCAP1, ASRGL1, TAOK2,
BMF, ROBO4, OSBP2, SSBP4, ARVCF, GLYR1, NYNRIN, HSPG2, FAM222B, CTCF, GNB3, SYCE1L, SUOX, NRG1, CNOT3, TLE2, PKN3, KHK, WWTR1, TSPAN11, SAMD10, CASC3, MAPRE2, ABCA3, EPHB4,
HSD17B14, SLC37A4, TOX, FAM171A2, ADAMTS7, BAG6, SLC25A29, KHSRP, CIC, ATXN2L, PRR12, VGLL4, SH2D3C, ZMYND8, WSCD1, MBOAT7, ZNF618, CCDC97, RHPN1, F2R, EPS8L1, TMEM109, FKBP1A, SLC16A13, NEIL1,
MAP3K3, ZNF76, SCARF1, VWFP1, SH2B3, PRKD2, TMEM39B, ADAM15, FBRSL1, ILF3, WDR6, RNF208, MTMR9LP, INTS15, ADGRG1, CRAMP1, SPNS2, EIF4BP7, HSPB1, HIP1, PRCP, NRM, PLEKHG4, RNPEPL1, ATP6AP1
